GO term: pentose-phosphate shunt, non-oxidative branch
Species: Aspergillus nidulans FGSC A4
Database: Gene Ontology annotations
Description: The branch of the pentose-phosphate shunt which does not involve oxidation reactions. It comprises a series of sugar phosphate interconversions, starting with ribulose 5-P and producing fructose 6-P and glyceraldehyde 3-P.
Identifier: GO:0009052
Synonyms: pentose phosphate pathway, non-oxidative branch; pentose phosphate shunt, non-oxidative branch; pentose-phosphate pathway, non-oxidative branch
Parent terms: is a generation of precursor metabolites and energy; is a glyceraldehyde-3-phosphate metabolic process; part of pentose-phosphate shunt
Aspect: biological process
Evidence codes: IBA biological aspect of ancestor; IEA electronic annotation

Genes annotated directly (1):
- ANIA_02440 (ribose-5-phosphate isomerase RKI1): involved in, IBA; IEA

Genes annotated directly: involved in, IBA (4):
- ANIA_07588 (ribulose-phosphate 3-epimerase RPE1)
- ANIA_00240 (sedoheptulose-7-phosphate:D-glyceraldehyde-3-phosphate transaldolase TAL1)
- ANIA_09443 (uncharacterized protein)
- ANIA_06113 (uncharacterized protein)
